embryonic eye morphogenesis
Danio rerio, Gene Ontology annotations

The process occurring in the embryo by which the anatomical structures of the post-embryonic eye are generated and organized.

Identifier: GO:0048048
Parent terms: is a embryonic organ morphogenesis; is a eye morphogenesis
Child terms with annotated genes: embryonic camera-type eye morphogenesis (32)
Aspect: biological process
Evidence codes: IGI genetic interaction; IMP mutant phenotype

Genes annotated directly (7):
- axin1 (axin 1): acts upstream of or within, IMP PMID:18356958
- cdh2 (cadherin 2, type 1, N-cadherin (neuronal)): acts upstream of or within, IMP PMID:15108318
- hs6st2 (heparan sulfate 6-O-sulfotransferase 2): acts upstream of or within, IMP PMID:17937808
- mab21l2 (mab-21-like 2): acts upstream of or within, IMP PMID:17937808
- pard3ab (par-3 family cell polarity regulator alpha, b): acts upstream of or within, IMP PMID:15081374
- vangl2 (VANGL planar cell polarity protein 2): acts upstream of or within, IMP PMID:9142986
- wnt11f2 (wnt 11, family member 2): acts upstream of or within, IMP PMID:15996547; IGI with ZFIN:ZDB-GENO-980202-1495 PMID:9142986; IMP PMID:9142986

Further genes annotated to more specific terms (30):
- adamts16 (ADAM metallopeptidase with thrombospondin type 1 motif, 16)
- afap1l2 (actin filament associated protein 1 like 2)
- efnb2a (ephrin B2a)
- epha4a (eph receptor A4a)
- fat1a (FAT atypical cadherin 1a)
- fgf8a (fibroblast growth factor 8a)
- foxc1a (forkhead box C1a)
- foxh1 (forkhead box H1)
- lmx1bb (LIM homeobox transcription factor 1, beta b)
- lum (lumican)
- mib1 (MIB E3 ubiquitin protein ligase 1)
- nid2a (nidogen 2a (osteonidogen))
- phactr4a (phosphatase and actin regulator 4a)
- phactr4b (phosphatase and actin regulator 4b)
- pitx2 (paired-like homeodomain 2)
- plxna1a (plexin A1a)
- plxna2 (plexin A2)
- ptch2 (patched 2)
- rax (retina and anterior neural fold homeobox)
- sema6a (sema domain, transmembrane domain (TM), and cytoplasmic domain, (semaphorin) 6A)
- sema6ca (sema domain, transmembrane domain (TM), and cytoplasmic domain, (semaphorin) 6Ca)
- sfrp1a (secreted frizzled-related protein 1a)
- tcf7l1a (transcription factor 7 like 1a)
- tdgf1 (teratocarcinoma-derived growth factor 1)
- tfec (transcription factor EC)
- tln1 (talin 1)
- vax1 (ventral anterior homeobox 1)
- vax2 (ventral anterior homeobox 2)
- znf503 (zinc finger protein 503)
- znf703 (zinc finger protein 703)
